# Pediatric Obesity

Organism: Rattus norvegicus
Source: Rat Genome Database disease ontology annotations
Evidence codes: ISO sequence orthology

BODY MASS INDEX in children (ages 2-12) and in adolescents (ages 13-18) that is grossly above the recommended cut-off for a specific age and sex. For infants less than 2 years of age, obesity is determined based on standard weight-for-length percentile measures.

Genes annotated directly (12):
- Ash1l (ASH1 like histone lysine methyltransferase): ISO from ClinVar PMID:23033978
- D2hgdh (D-2-hydroxyglutarate dehydrogenase): ISO from ClinVar PMID:25741868
- Mc4r (melanocortin 4 receptor): ISO PMID:25953783
- Taf1 (TATA-box binding protein associated factor 1): ISO from ClinVar PMID:25741868
- Apoa1 (apolipoprotein A1): ISO from CTD PMID:25137265
- Fto (FTO, alpha-ketoglutarate dependent dioxygenase): ISO from CTD PMID:25137265; ISO PMID:25953783 | treatment, ISO PMID:26849546
- Olfm4 (olfactomedin 4): ISO PMID:25953783
- Gpr17 (G protein-coupled receptor 17): ISO from CTD PMID:34144038
- Apoa5 (apolipoprotein A5): ISO from CTD PMID:25137265
- Fam120a (family with sequence similarity 120 member A): ISO PMID:25953783
- Rbp4 (retinol binding protein 4): ISO PMID:25356519
- Adcy3 (adenylate cyclase 3): ISO PMID:25953783; ISO PMID:33627773

Identifier: DOID:9004581
Synonyms: Adolescent Obesity; Childhood Obesity; Childhood Onset Obesity; Child Obesity; Infantile Obesity; Infant Obesity
Parent terms: is a obesity
